Organism: Homo sapiens
Source: miEAA, NPInter mature

microRNAs (51):
- hsa-miR-103a-2-5p
- hsa-miR-107
- hsa-miR-1179
- hsa-miR-1261
- hsa-miR-1270
- hsa-miR-1279
- hsa-miR-130a-3p
- hsa-miR-130b-3p
- hsa-miR-141-3p
- hsa-miR-143-3p
- hsa-miR-148a-3p
- hsa-miR-148b-3p
- hsa-miR-152-3p
- hsa-miR-190a-5p
- hsa-miR-190b-5p
- hsa-miR-200a-3p
- hsa-miR-219a-1-3p
- hsa-miR-222-3p
- hsa-miR-223-3p
- hsa-miR-25-3p
- hsa-miR-29a-3p
- hsa-miR-29b-2-5p
- hsa-miR-29c-3p
- hsa-miR-300
- hsa-miR-301a-3p
- hsa-miR-301b-3p
- hsa-miR-3163
- hsa-miR-3174
- hsa-miR-32-3p
- hsa-miR-363-3p
- hsa-miR-367-3p
- hsa-miR-381-3p
- hsa-miR-4295
- hsa-miR-432-3p
- hsa-miR-454-3p
- hsa-miR-543
- hsa-miR-551b-3p
- hsa-miR-556-3p
- hsa-miR-579-3p
- hsa-miR-586
- hsa-miR-607
- hsa-miR-616-3p
- hsa-miR-620
- hsa-miR-634
- hsa-miR-642a-5p
- hsa-miR-656-3p
- hsa-miR-759
- hsa-miR-767-3p
- hsa-miR-890
- hsa-miR-92a-1-5p
- hsa-miR-92b-3p

microRNA set: SLC16A14
